# NHLH1 (nescient helix-loop-helix 1)

Organism: Homo sapiens
Source: ChEA3 tissue library, prostate
Content: genes co-expressed with the factor in samples of this tissue

Co-expressed genes (300):
SPMIP3, MIX23P3, IQCF1, FAM194C, RPS21P1, CCR9, OR2L5, MTND5P24, LEFTY1, AC006994.3, BTNL10P, CTA-253N17.1, RP11-136C24.3, RIIAD1, BOLL, RPSAP22, SCN5A, CCR3, MTCO2P16, RP5-1087E8.2, MTCO2P17, AGPS-DT, AC094019.4, MTCO3P17, FAM228A,
ABCG8, MTATP6P16, RP11-690I21.1, MTATP6P17, AC009303.3, FUCA1P1, ADCY10, PDCL3P6, PGAM1P4, MTATP6P26, PPP2R2DP1, ASS1P2, AC074117.13, RPL34P6, COX6CP14, RP11-479F13.1, MTND5P35, MTND3P2, RP11-537E18.1, MTND5P18, RP11-173A6.2, MTCO3P43, ARPC3P2, NHLH2, POLHP1,
PHB1P11, SEC13P1, NTSR2, EEF1B2P7, LCE5A, GPA33, RP11-365O16.5, MTND4P26, OR2T8, RP11-586E1.1, RPL18AP7, AC108032.1, AC108463.2, AC093162.3, AC073410.1, GLULP6, OR2L9P, RP11-107G24.3, RP4-775D17.1, RP11-393M18.5, RP3-435K13.1, RPS29P6, GHC-210E9.2, AC092162.2, AC007559.1,
OR2L3, OR2M4, AC016717.1, RDH8, MTCO1P54, AC104306.1, UBBP2, AK2P2, AC110754.3, AC009336.19, AC073415.2, RPL23AP36, LYZL4, MTND3P5, AC114760.1, RP11-88L20.1, RP11-739N20.3, RP11-466F5.4, RP11-136C24.1, SLAMF6P1, CFAP141, MTND4LP14, RP11-6C10.1, DYNLT3P2, RPL23AP92,
ATP6V0E1P2, RP11-341N2.5, RP11-548N1.1, RPL21P32, AC068135.1, AC018867.1, AC083855.5, RP11-466F5.3, SNRPFP4, ECEL1P1, AC074290.1, RP11-32P22.1, AC098828.3, RP11-815I22.1, AC007279.2, RP11-46A10.6, NDUFA3P3, RP11-565J7.1, MTND6P24, RP11-439E19.6, RP11-27M5.1, SULT6B1, PCED1CP, ESPNL, SP9,
RP11-426K3.1, FDPSP1, SETP9, MTND3P17, AC073069.2, RPL5P7, CTD-2342N23.2, AC066692.3, RP11-68I18.2, TMSB10P1, SAP18P3, IL19, RP11-423F24.3, OSTCP2, PTGES3P2, RP11-564A8.8, ECEL1P2, KB-1592A4.16, KRT18P52, RP11-488L18.6, RP4-612B18.1, UQCRBP2, DPPA3P1, SLC22A13, UBE2FP1,
CTD-2272D18.2, RP11-395P16.1, AC109829.1, CPO, SLC22A14, AC013399.3, RP5-926E3.1, AC105402.3, OR2AK2, RP11-134C1.1, TGIF2P1, OR2T32P, RGS18, HOXD4, LYG2, AC005539.2, MYL6BP1, PP2D1, SPATA45, TAF13P2, C2orf66, AC105402.2, NRBF2P2, OR2L1P, AC017078.1,
SETP8, RP11-46A10.8, RPL23AP60, AKR7A2P1, OR7E121P, MTCO1P17, AC068042.1, KRABD1, AC010150.1, NLRC4, M1AP, AC064836.3, CYCSP10, HNRNPA1P47, AC006461.2, MTND5P14, AC008171.1, NPM1P48, AC009477.7, RP4-800M22.4, AC092798.2, KRT18P17, OR7E28P, RP11-291L19.1, FOXE3,
CXCR2P1, RPSAP18, OR2L8, TPMTP2, RP11-311B14.1, CDKL4, MTND5P30, AC069154.4, CHCHD2P5, SULT1C2P2, HOXD3, KLHDC8A, RP4-631H13.4, RP11-562I5.2, DUTP6, NXPH2, FCRL4, KRT8P15, GS1-304P7.2, AC092664.1, GMCL1P2, RP11-363I22.3, MTND5P21, HDAC1P2, LIMS4,
LRRC3B, NECAP1P2, MAP3K19, ICOS, OR2L6P, PJVK, RP11-488L18.3, MAP10, RPS7P3, RP13-1056D16.2, FTOP1, PLGLA, GPR75-ASB3, SNX18P4, FO538757.2, RP11-287D1.3, ENTR1P2, RPS15AP12, BANF1P4, RP11-55K22.2, MTCO1P21, ADGRF3, AC121251.1, AC006994.1, RP11-448G4.2,
GPR55, CHRNA1, KCNH7, CTA-215D11.4, CLEC4F, RP11-760D2.13, FCRLA, LYG1, RP11-277B15.1, FTH1P3, VSX1, AC140076.1, NBPF5P, AC007256.5, RP11-349N19.2, POMC, EMX1, KRT18P39, RP4-800M22.2, TMEM81, SCTR, RP11-512G4.1, RP11-565P22.6, VWC2L, HSD3BP2,
DUSP5P1, RP11-585F1.6, EEF1A1P32, TNFAIP6, LYARP1, GPR62, AC092641.2, ASPRV1, PDC, LDHAP2, AC006011.4, AL132640.1, AC017083.2, CLK3P2, RP11-267J23.1, WDR64, AC079248.1, USP29, CYCSP4, ARHGEF33, RPL21P33, KCNK2, RPL23AP23, AC067940.1, AC093162.5
